# childhood onset

Organism: Homo sapiens
Source: Harmonizome dataset HPO Gene-Disease Associations
Set type: phenotype
Association: gene-phenotype associations by mapping disease genes to disease phenotypes
Measurement: association by data aggregation

Onset of disease at the age of between 1 and 5 years. (Human Phenotype Ontology, HP_0011463)

Genes (41):
SYNE1, ADGRV1, SPG11, SH3BP2, PNKD, SYNE2, GIPC3, SMPX, TACSTD2, EMD, AAAS, NLGN4X, WT1, OCRL, SCN1A, PRNP, CLCN1, CUBN, CAV3, GDAP1, F2, PLCE1, PMP22, TIMM8A, ALAS2,
TTN, PRPS1, ALS2, DMD, XPC, AMN, DIAPH1, FECH, MYH7, SPART, TMPRSS3, FLVCR1, GUCY2D, DYNC1H1, GCH1, PLEKHG5

Link: http://compbio.charite.de/hpoweb/showterm?id=HP:0011463
